Gene list: 639V
Species: Homo sapiens
Database: Harmonizome dataset CCLE Cell Line Gene CNV Profiles
Description: disease: carcinoma, transitional cell (Cell Line Ontology, CLO_0001448)
Set type: cell line
Association: gene-cell line associations by copy number variation of gene across cell lines
Measurement: copy number variation by microarray

High copy number (298):
SLC6A20, CCR9, TIAM1, LZTFL1, RAB10, GAREM2, CTNND2, MARCHF1, DUSP7, LINC00696, ITIH1, SPCS1, SNORD69, NEK4, SNORD19, SNORD19B, GNL3, GLT8D1, IQCF4P, IQCF6, GRM2, TEX264, IQCF3, IQCF5, IQCF1,
IQCF2, DCAF1, MANF, RBM15B, MIR4787, C3orf18, HEMK1, CISH, MAPKAPK3, NPRL2, TMEM115, ZMYND10, CYB561D2, ABHD14B, RPL29, ABHD14A, ACY1, PCBP4, PARP3, GPR62, RRP9, GLYCTK, MIR135A1, ABHD14A-ACY1, STIMATE,
MUSTN1, STIMATE-MUSTN1, BAP1, POC1A, ITIH3, ITIH4, RAD54L2, NAA80, IFRD2, HYAL3, HYAL1, HYAL2, TUSC2, PTH1R, MYL3, NRADDP, CCDC12, RBM5-AS1, USP19, QARS, MIR425, WDR6, IMPDH2, DALRD3, MIR191,
NDUFAF3, MON1A, MST1R, NICN1, RBM6, P4HTM, TCTA, AMT, APEH, MST1, QRICH1, MIRLET7G, DAG1, WDR82, CACNA2D2, SCAP, CDHR4, TLR9, ALAS1, TWF2, AMIGO3, RNF123, GMPPB, MIR5193, INKA1,
IP6K1, DNAH1, SEMA3G, PHF7, TNNC1, NISCH, PBRM1, ELP6, RASSF1, GNAI2, SEMA3B, LSMEM2, C3orf62, MIR4271, NBEAL2, KIF15, ZNF501, KIAA1143, ZNF502, KLHDC8B, CCDC71, LAMB2, CIMIP7, LAMB2P1, USP4,
UBA7, SETD2, CAMKV, TRAIP, ARIH2, BSN, BSN-DT, PPM1M, ARIH2OS, RHOA, PTPN23, TMEM42, MIR564, STAB1, ZDHHC3, TGM4, KIF9, CSPG5, LARS2-AS1, LIMD1, LIMD1-AS1, LARS2, RBM5, MIR1226, IHO1,
NT5DC2, UQCC5, GPX1, KLHL18, TOPAZ1, CLEC3B, CDCP1, EXOSC7, TMEM158, SACM1L, GALR1, ZNF197, ZNF35, ZNF660, SLC38A3, GNAT1, SEMA3F, DHX30, SLC25A20, COL7A1, MIR711, UCN2, PRKAR2A, ZNF236, SELENOK,
ACTR8, CHDH, MIR138-1, DOCK3, NCKIPSD, KIF9-AS1, TMEM89, SLC26A6, FBXW12, UQCRC1, ABHD5, PRSS42P, RFT1, MBP, ZNF445, TCAIM, SPATA12, PRKCD, IL17RB, CELSR3, MIR4793, SMARCC1, CAMP, MIR4443, CACNA2D3-AS1,
LRTM1, IP6K2, TREX1, ZKSCAN7, SNRK, WNT5A, ODF4, PDE12, TASOR, SPINK8, NME6, CCDC66, ATRIP, PLXNB1, CCDC51, TMA7, CDC25A, HESX1, ASB14, ARHGEF3-AS1, MAP4, DENND6A, IL17RD, ARF4, CACNA1D,
PFKFB4, ZNF589, ESRG, SNRK-AS1, ANO10, APPL1, SHISA5, TKT, SEC22C, POMGNT2, SS18L2, VIPR1, GASK1A, ERC2-IT1, DNAH12, ARHGEF3, LINC01193, LYZL4, HIGD1A, ACKR2, KRABD1, CYP8B1, ZNF662, NKTR, SLMAP,
CCK, ZBTB47, CCDC13, KLHL40, CCDC13-AS1, HHATL, DCP1A, FLNB, ABHD6, DNASE1L3, CACNA2D3, PITPNC1, KCTD6, ACOX2, PDHB, RPP14, EIF1B, MIR3938, TRAK1, FAM107A, PXK, NF1P2, ENTPD3, ENTPD3-AS1, RPL14,
FAM3D, ZNF619, ZNF621, ZNF620, MOBP, EIF1B-AS1, XCR1, CCR1, SLC25A38, CXCR6, SNORA6, SNORA62, RPSA, CFAP20DC, TTC21A, GORASP1, XIRP1, CX3CR1, CCR8, SLC15A5, MIR26A1, VILL, PRB2

Low copy number (49):
ZNF527, ZNF875, PTRH2, CLTC, MGST3, SFMBT1, CALR3, VMP1, FRS2, AEBP2, PTPRJ, PDE4DIP, CD48, MIR548W, SEC14L1, SPATA17, CREB5, SH3KBP1, SPATA45, CTDSPL, PPP1R12B, CT45A5, LOC100631378, TRIP13, MCTP2,
UNC5D, SLC66A2, TXNL4A, HSBP1L1, SALL3, RBFA, PARD6G-AS1, GGT7, ADNP2, PARD6G, FAM20C, SYT2, IRF8, MTUS2, NFATC1, CCDC60, ATP9B, KLK15, SMYD3, CDH23, CTDP1, LINC01310, GALNTL6, SND1
